Organism: Homo sapiens
Source: Gene Ontology annotations
Aspect: biological process
Evidence codes: IEA electronic annotation; ISS sequence or structural similarity

Genes annotated directly (2):
- RAB13 (RAB13, member RAS oncogene family): involved in, ISS
- FLNA (filamin A): involved in, IEA

GO term: establishment of Sertoli cell barrier
Establishment of a structure near the basement membrane in adjacent Sertoli cells of the seminiferous epithelium for maintaining spermatogenesis. The structure consists of tight junctions, basal ectoplasmic specializations, and desmosome-like junctions.
Identifier: GO:0097368
Synonyms: establishment of blood-testis barrier; establishment of BTB; establishment of SCB
Parent terms: is a Sertoli cell development
